Organism: Rattus norvegicus
Source: Gene Ontology annotations
Aspect: biological process
Evidence codes: IBA biological aspect of ancestor; IDA direct assay; IEA electronic annotation; IMP mutant phenotype; ISO sequence orthology

Genes annotated directly (2):
- Arhgap44 (Rho GTPase activating protein 44): involved in, IEA; ISO
- Gripap1 (GRIP1 associated protein 1): involved in, IDA (occurs in glutamatergic synapse; occurs in hippocampal formation) PMID:20098723; IMP (occurs in glutamatergic synapse; occurs in hippocampal formation) PMID:20098723; IBA; ISO

GO term: regulation of neurotransmitter receptor transport, endosome to postsynaptic membrane
Any process that modulates the frequency, rate or extent of the directed movement of neurotransmitter receptor from the postsynaptic endosome to the postsynaptic membrane in transport vesicles.
Identifier: GO:0099152
Parent terms: is a regulation of biological quality; is a regulation of protein localization to synapse; is a regulation of receptor localization to synapse; is a regulation of endosome to plasma membrane protein transport
Regulates: regulates neurotransmitter receptor transport, endosome to postsynaptic membrane
